Organism: Homo sapiens
Source: DSigDB
Evidence: PubChem bioassay activity

Targets (1):
- ESR1 (estrogen receptor 1): Potency 7.4978 uM; Ratio Potency (uM) 21.2929 uM; Potency 26.8325 uM

Compound: doxifluridine
